AIP (AHR interacting HSP90 co-chaperone)
Homo sapiens, TFLink, small- and large-scale evidence

Targets (5):
AHR, GREB1, NFKB2, RSF1, TFF1
